Pyrroline-5-carboxylate reductase, catalytic, N-terminal
Homo sapiens, Harmonizome dataset InterPro Predicted Protein Domain Annotations

Link: https://www.ebi.ac.uk/interpro/entry/IPR028939
Set type: protein domain
Association: protein-protein domain associations by sequence similarity to domain signatures
Measurement: association by computational motif search

Genes (7):
NOXRED1, PYCR1, PYCR2, PYCR3, STEAP2, STEAP3, STEAP4
